Organism: Escherichia coli K-12
Source: Gene Ontology annotations
Aspect: molecular function
Evidence codes: EXP inferred from experiment; IDA direct assay; IEA electronic annotation

Genes annotated directly (1):
- zntA (Zn(2(+))/Cd(2(+))/Pb(2(+)) exporting P-type ATPase): enables, IDA PMID:10660539; EXP PMID:17326661; IDA PMID:9405611; IEA

GO term: P-type cadmium transporter activity
Enables the transfer of a solute or solutes from one side of a membrane to the other according to the reaction: ATP + H2O + Cd2+(in) = ADP + phosphate + Cd2+(out).
Identifier: GO:0008551
Synonyms: cadmium exporting ATPase activity; cadmium-translocating P-type ATPase activity
Parent terms: is a cadmium ion transmembrane transporter activity; is a P-type ion transporter activity; is a ATPase-coupled monoatomic cation transmembrane transporter activity
